Organism: Macaca mulatta
Source: Gene Ontology annotations
Aspect: biological process
Evidence codes: IBA biological aspect of ancestor; IEA electronic annotation; ISS sequence or structural similarity

Genes annotated directly (4):
- CYLD (CYLD lysine 63 deubiquitinase): involved in, IBA
- MLKL (mixed lineage kinase domain like pseudokinase): involved in, IEA; ISS
- RIPK1 (receptor interacting serine/threonine kinase 1): involved in, IEA; ISS
- RIPK3 (receptor interacting serine/threonine kinase 3): involved in, IEA; ISS

Genes annotated directly: involved in, IEA (7):
- ADCY4 (adenylate cyclase 4)
- BIRC2 (baculoviral IAP repeat containing 2)
- FASLG (Fas ligand)
- IPMK (inositol polyphosphate multikinase)
- ITPK1 (inositol-tetrakisphosphate 1-kinase)
- PGAM5 (PGAM family member 5, mitochondrial serine/threonine protein phosphatase)
- TRPM7 (transient receptor potential cation channel subfamily M member 7)

Further genes annotated to more specific terms (5):
TNF, TLR3, FADD, FAS, ZBP1

GO term: necroptotic process
A programmed necrotic cell death process which begins when a cell receives a signal (e.g. a ligand binding to a death receptor or to a Toll-like receptor), and proceeds through a series of biochemical events (signaling pathways), characterized by activation of receptor-interacting serine/threonine-protein kinase 1 and/or 3 (RIPK1/3, also called RIP1/3) and by critical dependence on mixed lineage kinase domain-like (MLKL), and which typically lead to common morphological features of necrotic cell death. The process ends when the cell has died. The process is divided into a signaling phase, and an execution phase, which is triggered by the former.
Identifier: GO:0070266
Synonyms: RIPK1-mediated regulated necrosis
Parent terms: is a programmed necrotic cell death
Child terms with annotated genes: necroptotic signaling pathway (8); execution phase of necroptosis (1); ripoptosome assembly involved in necroptotic process (1)
